# USP36

Organism: Homo sapiens
Source: Harmonizome dataset Pathway Commons Protein-Protein Interactions
Set type: interacting protein
Association: protein-protein associations from low-throughput or high-throughput protein-protein interaction data
Measurement: association by data aggregation

ubiquitin specific peptidase 36. Modification of cellular proteins by ubiquitin is an essential regulatory mechanism controlled by the coordinated action of multiple ubiquitin-conjugating and deubiquitinating enzymes. USP36 belongs to a large family of cysteine proteases that function as deubiquitinating enzymes (Quesada et al., 2004 [PubMed 14715245]).[supplied by OMIM, Jan 2009] (NCBI Entrez Gene Database, 57602)

Genes (337):
ABCA1, ABCA9, ABCB1, ABRA, ACACA, ACACB, ACTC1, ADAMTS20, ADNP, AGK, AGPAT1, AHNAK, AHNAK2, AIFM2, AJAP1, ALPK3, ANKRD52, ANLN, AP4B1, ARFGAP1, ARG1, ARID4B, ARID5B, ATM, ATP5F1C,
ATP5PO, ATP6V1D, BAHCC1, BICRA, BPTF, BRD10, BRWD1, BUB1, C4A, CACNA1G, CALCOCO2, CALD1, CAVIN3, CBFB, CCM2L, CDC26, CDC42EP1, CDK5RAP2, CDV3, CENPV, CEP170, CEP55, CFAP91, CFL1, CHAF1B,
CHD4, CKAP4, CLEC11A, CLSTN1, CNOT11, CNOT4, CNTN5, CPSF2, CROCC, CSF1, CSMD2, CTBP1, CTR9, CYBA, CYP2U1, DACT1, DDX24, DDX41, DDX47, DDX51, DENND3, DENND6B, DHX33, DHX58, DIP2B,
DIRAS2, DNAH8, DNAJB12, DPM1, DUSP15, DYNC1LI1, DYNLRB1, EHHADH, ELFN1, EP400, EPC1, ERBIN, ERP44, ETV3, ETV6, EXOSC1, FAF2, FAM117B, FANCI, FANCM, FASTKD1, FERMT3, FLNA, FN1, FOSL2,
FOXC2, FRMD6, FRMPD4, FZD10, FZR1, GABRR1, GEMIN5, GFPT1, GNL2, GPR158, GSK3B, GTF3C4, H1-1, H2AC4, H2AZ1, H2BC14, H3-3A, HADHB, HCFC2, HIRA, HK1, HNF4A, HNRNPC, HOXA10, HOXB5,
HSD17B4, HSPB1, IFRD2, IGF2BP2, IL16, IL1B, IMMT, INSM1, ITGAL, JUN, KALRN, KANK2, KARS1, KCNG3, KIAA0319, KIF12, KIF20B, KLF10, KMT2A, LBX2, LCN12, LGALS1, LGALS7B, LIMS1, LIN28B,
LOX, LRP1B, LUZP1, MAGEB10, MAGI1, MAP1A, MAP3K1, MAP3K5, MAP3K7, MAP7D1, MAST4, MATN4, MAX, MCF2L2, MCM4, MCTP2, MED12L, MFHAS1, MIB1, MIDEAS, MPND, MRGBP, MRPL14, MRTFA, MTRF1,
MUC3A, MUC5AC, MYC, MYO18A, MYO1D, NAIP, NAV3, NCOR1, NCOR2, NFIL3, NOMO2, NPC1L1, NPM1, NPR1, NPTX2, NRDC, NUDCD1, NUP85, NUP98, OBSCN, OPHN1, OTUD4, PADI2, PALD1, PARP1,
PCBP2, PDHA2, PDLIM4, PDS5B, PFDN2, PGD, PHF20, PHF6, PITX2, PKM, PLA2G4A, PLEKHH1, PLOD2, PML, POLG, POLR3A, POP4, PPA2, PPIP5K2, PPM1G, PPP2R3B, PPP6R3, PREX2, PRG4, PRKAR1B,
PRR11, PRRC2A, PSMA3, PSMC1, PSMD2, PTBP1, PWP2, QPCTL, RAB11FIP5, RAD50, RAG1, RALGAPA1, RBFA, RBFOX2, RBM10, RBM39, RFX7, RIMS2, RPL26L1, RPP30, RPRD2, RPS16, RPS2, RPS21, RPS27L,
RRM1, RRP1B, RUNX1, RUNX2, SACS, SAMD9L, SBNO2, SDF4, SDHA, SEC11C, SERPINH1, SETX, SGO2, SH3RF1, SHANK2, SHE, SHPRH, SIPA1L3, SLC25A10, SLC38A12, SMARCA5, SMC6, SMTN, SMYD4, SNRPD2,
SNRPF, SNX19, SOD2, SPATA31H1, SQOR, ST6GALNAC6, STK25, SUCLG1, SUCLG2, SYNE1, TAF2, TBL2, TBL3, TDG, TENM2, TEX2, TMEM131L, TMPRSS11A, TNFRSF18, TNPO1, TNR, TNS2, TPH1, TPP1, TRABD2A,
TRAK1, TRAP1, TRIM26, TRPM1, TRRAP, TUBA4A, TUBB3, TUBB6, TUFM, TXN, UBA1, UBA52, UBC, UBTF, UQCRFS1, USP10, USP48, UTP18, WDFY3, WDR3, WDR36, WIPF1, XKRX, XYLT1, YAF2,
ZBTB18, ZBTB40, ZC3H18, ZC3H7B, ZFHX3, ZNF106, ZNF354B, ZNF541, ZNF586, ZNF703, ZNF740, ZZEF1

Link: http://www.ncbi.nlm.nih.gov/gene/57602
